# renal sodium ion absorption

Organism: Mus musculus
Source: Gene Ontology annotations
Aspect: biological process
Evidence codes: IBA biological aspect of ancestor; IDA direct assay; IEA electronic annotation; IMP mutant phenotype; ISO sequence orthology; ISS sequence or structural similarity

A renal system process in which sodium ions are taken up from the collecting ducts and proximal and distal loops of the nephron. In non-mammalian species, absorption may occur in related structures.

Genes annotated directly (15):
- Edn1 (endothelin 1): involved in, IDA (occurs in cortical collecting duct) PMID:23698114
- Ednra (endothelin receptor type A): involved in, IMP (occurs in cortical collecting duct) PMID:23698114; IEA
- Ednrb (endothelin receptor type B): involved in, IMP (occurs in cortical collecting duct) PMID:23698114; IEA
- Guca2b (guanylate cyclase activator 2b): acts upstream of or within, IMP PMID:14561709
- Kcnj1 (potassium inwardly-rectifying channel, subfamily J, member 1): acts upstream of or within, IMP PMID:12122007
- Kcnq1 (potassium voltage-gated channel, subfamily Q, member 1): involved in, IMP PMID:16314573
- Klhl3 (kelch-like 3): involved in, IMP PMID:24821705; IMP PMID:35621709; ISS; IBA; 2 more
- Maged2 (MAGE family member D2): involved in, ISO
- Oxsr1 (oxidative-stress responsive 1): acts upstream of or within, ISO | involved in, IEA; ISO
- Slc12a1 (solute carrier family 12, member 1): involved in, ISO
- Slc12a3 (solute carrier family 12, member 3): involved in, ISO; IEA
- Stk39 (serine/threonine kinase 39): acts upstream of or within, ISO | involved in, IEA; ISO
- Umod (uromodulin): acts upstream of or within, IDA PMID:21737451; IMP PMID:21737451
- Wnk3 (WNK lysine deficient protein kinase 3): involved in, ISS; IEA; ISO
- Wnk4 (WNK lysine deficient protein kinase 4): acts upstream of or within, ISO | involved in, IMP PMID:16964266; IMP PMID:17488636; IMP PMID:19633012; ISS; 2 more

Genes annotated directly: acts upstream of or within, ISO (4):
Agt, Cul3, Ppp3ca, Prkca

Identifier: GO:0070294
Synonyms: nephron sodium ion absorption; renal sodium ion reabsorption
Parent terms: is a renal sodium ion transport; is a renal absorption
